Organism: Homo sapiens
Source: miEAA, miRPathDB Reactome mature

microRNAs (10):
- hsa-miR-425-3p
- hsa-miR-5089-3p
- hsa-miR-382-3p
- hsa-miR-6763-3p
- hsa-miR-4643
- hsa-miR-204-5p
- hsa-miR-1178-3p
- hsa-miR-1913
- hsa-miR-493-3p
- hsa-miR-324-3p

microRNA set: FCERI mediated Ca+2 mobilization
